Gene list: GOBP_AMPA_GLUTAMATE_RECEPTOR_CLUSTERING
Species: Homo sapiens
Database: MSigDB 2026.2.Hs, GO biological process
Description: AMPA glutamate receptor clustering
Exact source: GO:0097113

Members (12):
- LGI1 (leucine rich glioma inactivated 1)
- SHANK3 (SH3 and multiple ankyrin repeat domains 3)
- ZDHHC2 (zDHHC palmitoyltransferase 2)
- SHISA6 (shisa family member 6)
- PPFIA1 (PPFI scaffold protein A1)
- IQSEC2 (IQ motif and Sec7 domain ArfGEF 2)
- DLG4 (discs large MAGUK scaffold protein 4)
- GIT1 (GIT ArfGAP 1)
- APOE (apolipoprotein E)
- NLGN1 (neuroligin 1)
- SSH1 (slingshot protein phosphatase 1)
- ADAM22 (ADAM metallopeptidase domain 22)
